microRNA set: GO0008305 integrin complex
Species: Homo sapiens
Database: miEAA, miRWalk GO mature

microRNAs (45):
hsa-let-7a-5p hsa-let-7b-5p hsa-let-7c-5p hsa-miR-1-3p hsa-miR-103a-3p hsa-miR-1229-3p hsa-miR-124-3p hsa-miR-1296-5p hsa-miR-142-3p hsa-miR-145-5p hsa-miR-146a-5p hsa-miR-148b-3p hsa-miR-149-5p hsa-miR-155-5p hsa-miR-16-5p hsa-miR-183-5p hsa-miR-186-5p hsa-miR-192-5p hsa-miR-193b-3p hsa-miR-194-5p hsa-miR-196a-5p hsa-miR-19b-1-5p hsa-miR-204-5p hsa-miR-215-5p hsa-miR-25-3p
hsa-miR-26b-5p hsa-miR-29a-3p hsa-miR-30a-5p hsa-miR-30c-5p hsa-mir-31 hsa-miR-31-5p hsa-miR-32-5p hsa-miR-324-3p hsa-miR-331-3p hsa-miR-335-5p hsa-miR-375-3p hsa-miR-484 hsa-miR-615-3p hsa-miR-769-5p hsa-miR-877-3p hsa-miR-9-3p hsa-miR-9-5p hsa-miR-92a-3p hsa-miR-93-5p hsa-miR-98-5p
